Organism: Homo sapiens
Source: Harmonizome dataset HMDB Metabolites of Enzymes
Set type: metabolite
Association: protein-metabolite associations by manual literature curation
Measurement: association by literature curation

Genes (34):
SLC27A1 CEL APOC3 MTTP MOGAT1 APOE APOB LIPC DGAT2 PNPLA4 CPT1A CD36 PNLIPRP2 DGAT1 PLB1 P4HB CETP CPT2 PNPLA3 APOA1 LIPF APOA4 MGLL LIPE LIPA
PNLIPRP1 LPL APOA5 PNLIP CPT1B LIPG MOGAT3 CES1 MOGAT2

Gene list: TG(22:5(4Z,7Z,10Z,13Z,16Z)/22:2(13Z,16Z)/22:5(7Z,10Z,13Z,16Z,19Z))
Link: http://www.hmdb.ca/metabolites/HMDB55074
